Neuron, Nodose
Mus musculus, CellMarker 2.0

Cell Ontology: CL:0000540
Papers: Genetic Identification of Vagal Sensory Neurons That Control Feeding. Cell 2019 (PMID 31730854)
Tissue: Nodose
Condition: normal

Marker genes (4):
- Nefl (neurofilament, light polypeptide): experiment (PMID 31730854)
- Nefm (neurofilament, medium polypeptide): experiment (PMID 31730854)
- Snap25 (synaptosomal-associated protein 25): experiment (PMID 31730854)
- Tubb3 (tubulin, beta 3 class III): experiment (PMID 31730854)
